# Camta1

Organism: Mus musculus
Source: miEAA, miRTarBase mature

microRNAs (16):
- mmu-miR-129-5p
- mmu-miR-149-5p
- mmu-miR-155-5p
- mmu-miR-15a-5p
- mmu-miR-17-5p
- mmu-miR-181a-5p
- mmu-miR-1894-3p
- mmu-miR-216a-5p
- mmu-miR-3074-1-3p
- mmu-miR-340-5p
- mmu-miR-362-5p
- mmu-miR-501-5p
- mmu-miR-5101
- mmu-miR-5119
- mmu-miR-758-3p
- mmu-miR-9-5p
